Organism: Mus musculus
Source: miEAA, miRPathDB GO Biological process mature

microRNAs (1):
- mmu-miR-16-5p

microRNA set: establishment of mitotic spindle orientation
